Organism: Homo sapiens
Source: Rat Genome Database disease ontology annotations
Evidence codes: IAGP association of genotype and phenotype

Genes annotated directly (1):
- BGN (biglycan): IAGP from OMIM; IAGP from ClinVar PMID:17502576; IAGP from ClinVar PMID:17576681; 2 more

Disease: Meester-Loeys syndrome
A syndrome characterized by early-onset aortic aneurysm and dissection in hemizygous males and variable presentation from unaffected to fatal aortic dissection in heterozygous females, as well as facial dysmorphism, connective tissue anomalies, and features of Loeys-Dietz syndrome that has material basis in mutation in BGN on chromosome Xq28.
Identifier: DOID:0111861
Synonyms: MRLS
Parent terms: is a X-linked monogenic disease; is a syndrome
